# glutathione-dependent sulfide quinone oxidoreductase activity

Organism: Xenopus tropicalis
Source: Gene Ontology annotations
Aspect: molecular function
Evidence codes: IEA electronic annotation

Catalysis of the reaction: a quinone + glutathione + H+ + hydrogen sulfide = a quinol + S-sulfanylglutathione.

Genes annotated directly (1):
- sqor (sulfide quinone oxidoreductase): enables, IEA

Identifier: GO:0106436
Parent terms: is a oxidoreductase activity, acting on a sulfur group of donors, quinone or similar compound as acceptor
